Organism: Homo sapiens
Source: Harmonizome dataset Pathway Commons Protein-Protein Interactions
Set type: interacting protein
Association: protein-protein associations from low-throughput or high-throughput protein-protein interaction data
Measurement: association by data aggregation

Genes (1):
SNX22

Gene set: B3GALT2
UDP-Gal:betaGlcNAc beta 1,3-galactosyltransferase, polypeptide 2. This gene is a member of the beta-1,3-galactosyltransferase (beta3GalT) gene family. This family encodes type II membrane-bound glycoproteins with diverse enzymatic functions using different donor substrates (UDP-galactose and UDP-N-acetylglucosamine) and different acceptor sugars (N-acetylglucosamine, galactose, N-acetylgalactosamine). The beta3GalT genes are distantly related to the Drosophila Brainiac gene and have the protein coding sequence contained in a single exon. The beta3GalT proteins also contain conserved sequences not found in the beta4GalT or alpha3GalT proteins. The carbohydrate chains synthesized by these enzymes are designated as type 1, whereas beta4GalT enzymes synthesize type 2 carbohydrate chains. The ratio of type 1:type 2 chains changes during embryogenesis. By sequence similarity, the beta3GalT genes fall into at least two groups: beta3GalT4 and 4 other beta3GalT genes (beta3GalT1-3, beta3GalT5). This gene encodes a protein that functions in N-linked glycoprotein glycosylation and shows strict donor substrate specificity for UDP-galactose. [provided by RefSeq, Jul 2008] (NCBI Entrez Gene Database, 8707)
Link: http://www.ncbi.nlm.nih.gov/gene/8707
